GO term: transferase activity, transferring phosphorus-containing groups
Species: Candidozyma auris
Database: Gene Ontology annotations
Description: Catalysis of the transfer of a phosphorus-containing group from one compound (donor) to another (acceptor).
Identifier: GO:0016772
Parent terms: is a transferase activity
Child terms with annotated genes: kinase activity (284); phosphotransferase activity, alcohol group as acceptor (262); phosphotransferase activity, carboxyl group as acceptor (5); phosphotransferase activity, nitrogenous group as acceptor (4); phosphotransferase activity, phosphate group as acceptor (13); diphosphotransferase activity (6); nucleotidyltransferase activity (79); phosphotransferase activity, for other substituted phosphate groups (14)
Aspect: molecular function
Further genes annotated only to more specific terms: 396
Evidence codes: IEA electronic annotation

Genes annotated directly: enables, IEA (10):
B9J08_000847, B9J08_001959, B9J08_002150, B9J08_003119, CJI97_000865, CJI97_001631, CJI97_001853, CJI97_002144, CJI97_003191, CJI97_003399
